Compound: cmpd 1
Species: Homo sapiens
Database: Probes & Drugs

Targets (48):
- MAPK3 (mitogen-activated protein kinase 3): biochemical pActivity 6.33
- GSK3B (glycogen synthase kinase 3 beta): biochemical pActivity 8.0; cellular pActivity 8.0
- MAPK1 (mitogen-activated protein kinase 1): biochemical pActivity 8.05
- PRKCQ (protein kinase C theta): biochemical pActivity 6.3
- PRKCI (protein kinase C iota): biochemical pActivity 6.3
- PRKD3 (protein kinase D3): biochemical pActivity 6.3
- CSNK1G1 (casein kinase 1 gamma 1): biochemical pActivity 7.46
- CCNE1 (cyclin E1): biochemical pActivity 7.0
- CDK5R1 (cyclin dependent kinase 5 regulatory subunit 1): biochemical pActivity 7.57
- CSNK1D (casein kinase 1 delta): biochemical pActivity 7.46
- CCND2 (cyclin D2): biochemical pActivity 6.16
- CSNK2A1 (casein kinase 2 alpha 1): biochemical pActivity 5.16
- CCNB3 (cyclin B3): biochemical pActivity 7.66
- CCNA1 (cyclin A1): biochemical pActivity 7.16
- CDK2 (cyclin dependent kinase 2): biochemical pActivity 7.16
- TOP1 (DNA topoisomerase I): biochemical pActivity 5.0
- RAF1 (Raf-1 proto-oncogene, serine/threonine kinase): biochemical pActivity 8.22
- PRKD1 (protein kinase D1): biochemical pActivity 6.3
- CSNK1A1 (casein kinase 1 alpha 1): biochemical pActivity 7.46
- CSNK1E (casein kinase 1 epsilon): biochemical pActivity 7.46
- SRC (SRC proto-oncogene, non-receptor tyrosine kinase): biochemical pActivity 5.16
- CCNA2 (cyclin A2): biochemical pActivity 7.16
- PRKCG (protein kinase C gamma): biochemical pActivity 6.3
- CSNK2A3 (casein kinase 2 alpha 3): biochemical pActivity 5.16
- CCND1 (cyclin D1): biochemical pActivity 6.22
- CSNK1G2 (casein kinase 1 gamma 2): biochemical pActivity 7.46
- PF3D7_0312400: biochemical pActivity 7.64
- CDK4 (cyclin dependent kinase 4): biochemical pActivity 6.22
- CCNB1 (cyclin B1): biochemical pActivity 7.66
- PRKCE (protein kinase C epsilon): biochemical pActivity 6.3
- PRKCB (protein kinase C beta): biochemical pActivity 5.92
- PRKCZ (protein kinase C zeta): biochemical pActivity 6.3
- ABL1 (ABL proto-oncogene 1, non-receptor tyrosine kinase): biochemical pActivity 5.4
- PRKCD (protein kinase C delta): biochemical pActivity 6.3
- CDK5 (cyclin dependent kinase 5): biochemical pActivity 7.57
- CDK6 (cyclin dependent kinase 6): biochemical pActivity 6.16
- CDK3 (cyclin dependent kinase 3): biochemical pActivity 7.0
- MAP3K5 (mitogen-activated protein kinase kinase kinase 5): biochemical pActivity 5.99
- CSNK2A2 (casein kinase 2 alpha 2): biochemical pActivity 5.16
- PRKCH (protein kinase C eta): biochemical pActivity 6.3
- CDK1 (cyclin dependent kinase 1): biochemical pActivity 7.66
- PRKCA (protein kinase C alpha): biochemical pActivity 6.3
- CHEK1 (checkpoint kinase 1): biochemical pActivity 5.71
- CSNK2B (casein kinase 2 beta): biochemical pActivity 5.16
- CHEK2 (checkpoint kinase 2): biochemical pActivity 7.38
- CCNB2 (cyclin B2): biochemical pActivity 7.66
- MAP2K1 (mitogen-activated protein kinase kinase 1): biochemical pActivity 8.22
- TOP2A (DNA topoisomerase II alpha): biochemical pActivity 5.0
